Relations of Homo sapiens DALRD3 in MSigDB transcription factor motif sets, through Pathway Commons

DALRD3 has its expression controlled by CRX; ETS2; GATA1; KAT2B; LMO2; MYB; MYOD1; PITX2; REPIN1; SP1; SPI1; SREBF1; TCF3; TEAD1; TFAP4; TFCP2.